Organism: Mus musculus
Source: MSigDB 2026.2.Mm, Mammalian Phenotype Ontology

Members (6):
Igkc, Iglc1, Nudcd3, Polm, Prkdc, Tcf3

Gene set: MP_ABNORMAL_IMMUNOGLOBULIN_LIGHT_CHAIN_V_J_RECOMBINATION
any anomaly in the process by which V and J gene segments of the immunoglobulin light chain are recombined
Exact source: MP:0008761
